Organism: Homo sapiens
Source: Harmonizome dataset Pathway Commons Protein-Protein Interactions
Set type: interacting protein
Association: protein-protein associations from low-throughput or high-throughput protein-protein interaction data
Measurement: association by data aggregation

Genes (2):
NAA10, APP

Set: NAT2
N-acetyltransferase 2 (arylamine N-acetyltransferase). This gene encodes an enzyme that functions to both activate and deactivate arylamine and hydrazine drugs and carcinogens. Polymorphisms in this gene are responsible for the N-acetylation polymorphism in which human populations segregate into rapid, intermediate, and slow acetylator phenotypes. Polymorphisms in this gene are also associated with higher incidences of cancer and drug toxicity. A second arylamine N-acetyltransferase gene (NAT1) is located near this gene (NAT2). [provided by RefSeq, Jul 2008] (NCBI Entrez Gene Database, 10)
Link: http://www.ncbi.nlm.nih.gov/gene/10
